Organism: Saccharomyces cerevisiae S288C
Source: Gene Ontology annotations
Aspect: cellular component
Evidence codes: IDA direct assay; IEA electronic annotation

Genes annotated directly (8):
- CAT5 (putative monooxygenase CAT5): located in, IEA
- COQ1 (trans-hexaprenyltranstransferase): located in, IDA PMID:15548532
- COQ3 (hexaprenyldihydroxybenzoate methyltransferase): located in, IDA PMID:10419476; IEA
- COQ4 (ubiquinone biosynthesis protein COQ4): located in, IDA PMID:11469793; IEA
- COQ5 (2-hexaprenyl-6-methoxy-1,4-benzoquinone methyltransferase): located in, IEA
- COQ6 (putative N,N-dimethylaniline monooxygenase COQ6): located in, IEA
- GEP4 (phosphatidylglycerophosphatase): located in, IDA PMID:20485265
- TIM44 (protein translocase subunit TIM44): located in, IDA PMID:18426906

GO term: extrinsic component of mitochondrial inner membrane
The component of mitochondrial inner membrane consisting of gene products and protein complexes that are loosely bound to one of its surfaces, but not integrated into the hydrophobic region.
Identifier: GO:0031314
Parent terms: is a extrinsic component of organelle membrane; part of mitochondrial inner membrane
